cytolytic granule membrane
Xenopus laevis, Gene Ontology annotations

The lipid bilayer surrounding the cytolytic granule.

Identifier: GO:0101004
Parent terms: is a lysosomal membrane; part of cytolytic granule
Aspect: cellular component
Evidence codes: IEA electronic annotation

Genes annotated directly (2):
- lamp1.S (lysosomal-associated membrane protein 1 S homeolog): located in, IEA
- lamp1.L (lysosomal-associated membrane protein 1 L homeolog): located in, IEA
